# 14767473-Table1

Organism: Homo sapiens
Source: Harmonizome dataset GeneSigDB Published Gene Signatures
Set type: PubMedID
Association: gene-PubMedID associations by PubMedID of publication reporting gene signature
Measurement: association by data aggregation

Genes (42):
ALYREF, ANAPC7, APP, ARHGDIB, CD2AP, CDH3, CKS1B, COL1A1, COL1A2, COL3A1, COL6A1, EPHA4, FN1, FOXM1, GATA3, GNAZ, GPRC5A, HMGA2, HOXB7, ITGB2, KIF2C, KRT6A, LMO4, MED23, MTIF2,
MYBL2, PCDH1, PCSK6, PIM1, PKP3, PRC1, PTBP1, RBMS1, RCVRN, S100A11, S100P, SFN, SPARC, TCEA1, TK1, TPCN2, VCAN

Study: PMID:14767473
Link: http://genesigdb.org/genesigdb/signaturedetail.jsp?signatureId=14767473-Table1
